Organism: Rattus norvegicus
Source: miEAA, miRWalk GO mature

microRNAs (7):
- rno-miR-338-3p
- rno-miR-190a-5p
- rno-miR-30c-5p
- rno-miR-383-5p
- rno-miR-9a-5p
- rno-miR-30a-5p
- rno-miR-124-3p

microRNA set: GO0031018 endocrine pancreas development
